H1L.appp
Caenorhabditis elegans, WormBase anatomy annotations

Postembryonic seam hypodermal cells, make alae; of pedigree H1L.appp.

Identifier: WBbt:0004774
Parent terms: is a se seam cell

Genes expressed here (1):
- lon-3 (Cuticle collagen lon-3): WBPaper00005272
